Organism: Homo sapiens
Source: Probes & Drugs

Targets (16):
- HTT (huntingtin): biochemical pActivity 4.85
- LCK (LCK proto-oncogene, Src family tyrosine kinase): cellular pActivity 5.3
- ERBB2 (erb-b2 receptor tyrosine kinase 2): cellular pActivity 5.22
- LMNA (lamin A/C): biochemical pActivity 5.25
- CYP2C9 (cytochrome P450 family 2 subfamily C member 9): cellular pActivity 5.7
- MAPT (microtubule associated protein tau): biochemical pActivity 4.93
- MAPK1 (mitogen-activated protein kinase 1): biochemical pActivity 6.21
- EGFR (epidermal growth factor receptor): biochemical pActivity 4.54; cellular pActivity 5.53
- PTGS1 (prostaglandin-endoperoxide synthase 1): cellular pActivity 5.68
- RORC (RAR related orphan receptor C): biochemical pActivity 4.65
- CYP1A2 (cytochrome P450 family 1 subfamily A member 2): cellular pActivity 5.7
- MAPK14 (mitogen-activated protein kinase 14): biochemical pActivity 6.15
- MEN1 (menin 1): biochemical pActivity 4.85
- KMT2A (lysine methyltransferase 2A): biochemical pActivity 4.85
- ALDH1A1 (aldehyde dehydrogenase 1 family member A1): biochemical pActivity 4.4
- FBXO3 (F-box protein 3): biochemical pActivity 4.7

Compound: TRIBROMSALAN
